Factor: lin-39 (Homeobox protein lin-39)
Organism: Caenorhabditis elegans
Source: ChIP-Atlas target genes
Method: ChIP-seq peaks within 1 kb of the transcription start site, averaged over public experiments; at most 1,000 genes are listed

Genes ranked by mean peak score (1000):
frm-5.2, hel-1, C26D10.4, C55C3.8, ZK1248.17, H41C03.3, C26H9A.3, Y57G11C.8, rpl-3, eelo-2, tasp-1, rnf-113, K01G5.10, ska-3, rps-12, iff-2, F54C9.14, egg-5, rpl-35, T27A8.7, tra-3, dld-1, nspg-9, serp-1.1, tub-2,
Y71G12A.5, rpl-18A, Y17G9B.5, Y80D4G.2, rpl-12, lin-54, rpl-15, K11H12.8, K11H12.1, clec-9, cdc-48.1, cyc-2.1, cox-5A, malt-1, ceh-38, rps-20, ekl-4, pcyt-2.1, cct-8, Y55F3AR.2, Y62E10A.3, puf-9, atat-2, egl-30, C53H9.4,
rps-28, Y41D4B.4, cmtr-1, F39E9.14, rpl-11.2, C06A1.6, ins-13, nra-2, lin-53, jtr-1, Y77E11A.7, K08D8.6, K08D8.1, mog-4, set-21, rpl-7A, fbxb-58, mig-5, cct-1, sec-61.G, F32D8.7, F32D8.13, trf-2, tag-340, nhl-2,
eif-3.C, ins-39, hsp-60, Y22D7AL.10, rps-3A, ifet-1, lin-9, W09C5.12, sir-2.2, rps-19, hsr-9, otub-2, gpap-1, scpr-1, epg-7, egas-1, top-2, npp-3, F08G2.5, spe-15, cbp-1, sco-1, C01F1.6, rml-4, cnk-1,
set-16, drr-2, snr-4, Y25C1A.8, cdk-7, tim-1, Y75B8A.23, sqd-1, Y57G11C.1130, mrck-1, C34C12.8, F17E5.2, epn-1, C50F4.6, rfc-4, eef-1A.1, trap-3, sec-61.B, prp-19, emb-1, K10D2.5, C18B12.4, F37F2.2, fbxl-2, ndk-1,
cert-1, ztf-7, wapl-1, htz-1, rps-17, set-4, hsp-90, C47E8.4, C47E8.11, srv-21, hat-1, M03C11.3, trap-2, ile-2, plrg-1, gmps-1, eef-1A.2, cap-2, C14A11.9, fbxa-75, sre-47, hsp-12.3, F38E11.9, rpl-22, ify-1,
his-37, atf-6, pqn-51, K11D12.14, sec-15, rps-15, F36A2.9, C28G1.2, vha-8, C17H12.2, rps-23, dpm-3, gst-27, gst-26, eef-2, clsp-1, ntl-11, spcs-3, K12H4.5, K12H4.3, srt-28, C24B9.3, wip-1, larp-1, Y105C5A.1272,
Y105C5A.1268, ZC506.1, rpb-11, W01G7.4, ttc-7, ddp-1, lam-1, W03F8.4, mcrs-1, atp-1, hrpu-2, srz-32, clc-23, mek-5, C37A2.8, supr-1, dnj-28, hst-2, nlp-4, F59C6.18, fbxa-90, efl-1, nhr-47, dnj-19, swp-1,
rpl-23, rbc-2, ndua-8, Y54F10AM.15, glit-1, dnj-14, C04A11.5, fust-1, hmgs-1, F25B4.4, dnsn-1, C24H12.4, rps-15A, polh-1, hsp-3, C15H9.5, ent-2, pqn-59, epg-9, Y18D10A.4, spe-48, spgt-1, wve-1, R06C1.4, Y94H6A.3,
tre-1, dad-1, Y39E4B.6, rpl-37A, bop-1, rps-10, tmem-39, rplp-1, phb-1, eef-1B.1, aco-2, Y71A12B.12, rpl-27A, attf-2, F09G2.2, vps-39, cpt-2, C08F8.9, prp-8, bath-42, icd-2, hex-3, fbxb-85, tmie-1, vig-1,
abcf-2, T27E9.2, swsn-3, algn-5, Y45G5AM.9, mrpl-28, bet-2, set-26, tsr-2, pdhk-2, eel-1, lin-7, Y54G11A.9, Y54G11A.17, elof-1, lsm-6, cox-6B, nduc-2, Y71H2AM.20, Y47H10A.4, rpl-38, Y87G2A.18, Y87G2A.1, Y57G11C.22, ntl-2.1,
ubq-2, frg-1, ZK1010.2, F07H5.13, mdt-19, apb-1, vps-32.1, icd-1, C56C10.7, eif-2Bgamma, T28B8.1, T26A8.4, pdtf-1, imp-2, enpl-1, cup-14, ndub-8, uggt-1, enee-1, B0205.9, Y39B6A.43, Y8A9A.2, ppm-1.A, pinn-1, sri-5,
rsr-1, rsp-6, C33H5.13, smu-1, mtm-3, bag-1, clu-1, prp-40, rsp-2, rsp-1, tba-1, cox-5B, sec-3, tomm-20, haf-3, F57A10.2, klp-13, rsl-24D1, agt-2, F09E5.3, eef-1G, ctf-4, sms-2, M02F4.2, K08F11.1,
sec-24.1, dnj-9, nhl-3, lgc-26, syd-2, syf-2, K04G7.1, eif-3.B, dpy-23, chd-7, vha-12, crt-1, wrt-5, pcn-1, mif-4, ipla-6, F39G3.3, mrps-28, mak-2, T13C5.6, F02C12.3, C14F11.7, szy-20, C18E9.5, mrpl-15,
wwp-1, pkhm-2, F44E7.4, hrpa-1, klp-6, zfp-3, spc-1, pdi-6, rps-24, thoc-7, rpl-29, Y105C5A.1, B0513.4, nrde-2, atad-3, drap-1, srpa-68, srh-16, gex-3, rab-7, mex-1, W03C9.5, algn-10, C27C12.4, C27C12.1,
unc-85, zip-2, F58D5.5, nduf-2.2, mrps-7, dlc-1, Y57G11C.3, pole-3, tag-65, ccz-1, phm-2, rpn-3, hsp-110, mdt-26, ift-43, fut-3, lgg-2, sdha-1, pir-2, mcm-4, Y39G10AR.32, srh-246, pafo-1, C15C6.3, ndab-2,
ubql-1, pdi-3, ints-8, rab-18, par-2, kbp-4, T23G4.2, T23G4.127, simr-1, C06A5.3, let-70, klc-1, atg-7, F02E9.5, F48A11.4, unc-76, T13G4.4, set-25, rpl-6, gfi-3, M163.8, M163.11, bmy-1, F09E5.11, czw-1,
F20D12.12, fdx-2, sti-1, meic-1, C03A3.2, Y59A8B.24, Y71G12B.35, B0284.3, spcs-2, mrg-1, rme-4, ruvb-2, T22D1.18, pde-12, T28B11.1, vps-22, C27F2.9, rpl-10a, Y71F9AL.9, F55A11.6, rps-9, lsm-1, eat-16, K11D2.4, Y1A5A.1,
C36E8.6, his-68, his-67, atx-2, alg-5, R11.4, ecps-1, scpl-3, mif-3, Y51B9A.5, F13G3.10, smr-1, rpb-3, rbm-39, pas-4, atg-3, nhr-48, rps-4, Y43B11AR.3, tba-2, C47B2.2, taf-12, fau-1, rpl-39, rbd-1,
T23F6.3, C26F1.3, dbt-1, rpl-5, col-38, H05C05.2, hrpk-1, ppm-2, spas-1, idhb-1, sec-16A.2, C14B9.3, unc-108, rpa-2, tmem-107, rps-26, F56C9.10, Y54G11A.2, F59A6.11, M01H9.3, F28C10.3, snrp-3, pfd-1, F01G4.6, wshc-2,
nhr-119, Y43F8B.2, T02E1.2, rgs-8.2, rgs-8.1, Y56A3A.7, rpl-31, sac-2, rpl-36A, nuo-1, nbs-1, C09H10.4, seip-1, mans-3, dnj-13, F54D5.9, npp-8, atm-1, F56C11.3, str-52, srbc-20, cdc-6, acin-1, prel-3, hsp-1,
clec-196, rpl-21, C14B9.10, mev-1, ced-9, T07C4.12, vps-60, F41E6.15, nduf-11, fbxa-83, lgg-1, arr-1, W02D3.4, W02D3.13, T10B5.3, sym-4, nol-56, snt-2, rps-29, wdr-46, ucr-2.2, lin-59, dnj-11, F38A5.2, rfp-1,
R05D3.8, sor-3, gob-1, sucl-1, mec-6, usp-4, cye-1, syx-5, F55A11.1, nhr-1, dot-1.1, T26G10.1, F22D6.9, F22D6.8, rps-16, mut-15, fib-1, F36A2.7, pbs-1, K08D12.3, nhr-87, nhr-146, rpl-14, ima-2, siah-1,
misc-1, B0432.10, slrp-1, clec-47, imb-3, asp-19, spn-4, spe-39, C04A2.15, sly-1, sip-1, glr-6, lin-36, aakg-5, unc-40, npp-7, T07F10.3, tif-1A, C07H6.9, nhr-142, F44E7.9, F33H2.8, F33H2.3, rpl-41.2, rpl-41.1,
rpl-28, mrpl-49, gnrr-1, zfyv-19, C33A12.4, C33A12.3, tmed-10, npp-18, cdk-5, ZC13.1, C01C4.3, madd-3, trap-1, zwl-1, ugt-24, C49A9.6, F55C5.17, usp-39, nep-18, F13A7.14, zip-4, nol-58, cpz-1, phb-2, ccar-1,
unc-115, natc-1, hmg-6, dnj-22, ubxn-3, rpt-2, pcrg-1, aps-1, E04F6.6, col-181, mekk-3, Y57G11C.5, gldi-8, ZK1053.2, ears-2, daf-31, uncp-18, K07H8.2, nucl-1, cyn-3, mrpl-37, lin-38, Y73F8A.26, cebp-1, Y23H5B.3,
acs-2, F35A5.8, rpl-18, fipr-17, Y48A6B.3, dur-1, rpl-34, ppm-1.H, col-72, sftb-1, rps-25, R10E4.1, pcaf-1, ucr-1, ddx-15, C18B2.4, pas-5, gcy-33, cpr-9, ubc-7, mrt-2, maa-1, C18D11.3, pqn-70, nos-3,
lin-40, crh-1, Y53C12B.1, F19B10.1, lin-39, vps-25, let-526, atp-3, F48C1.3, F27C1.2, lsy-13, gtsf-1, cka-2, F10E9.7, F10E9.5, F10E9.4, srh-2, rab-5, nmat-2, myrf-1, lig-4, akap-17A, clk-2, C07H6.2, sdz-19,
F53C11.5, npp-13, lin-66, hum-5, ubxn-2, acy-1, hlh-11, F44E5.4, cav-2, micu-3, mask-1, F17C11.4, cept-2, pfd-3, unc-16, ZK1098.12, metl-1, klp-18, hsp-6, cogc-2, atp-2, ngat-1, C37H5.5, C34E10.12, C34E10.10,
F40B5.2, rde-4, mrpl-45, cox-14, Y70G10A.4, Y119D3B.12, rsp-4, ndx-6, C24H10.2, rpl-23A.2, C34B7.1, asb-2, R07E4.5, R07E4.3, rbm-25, ost-1, W06H8.6, W04D2.4, T28H10.1, ppat-1, wbp-4, mrpl-55, F56G4.6, rab-19, Y62E10A.23,
Y62E10A.20, T10E9.8, T10E9.2, mai-2, F09E5.8, B0546.4, cnt-1, hpr-17, F32A11.1, T24D8.6, pqn-21, pdl-1, swsn-6, perm-3, kin-29, thum-1, C33A11.2, R12C12.6, swsn-7, sar-1, maph-1.1, nurf-1, Y39G8B.2, ahsa-1, C01G10.7,
tag-294, cyc-1, dnbp-1, ncs-3, Y67H2A.2, W06D4.3, srd-43, dhs-25, D1005.4, D1005.10, pash-1, spk-1, rheb-1, B0464.9, lin-23, ugt-50, F13H8.2, B0511.11, rps-27, picd-1, rps-21, rps-13, npp-14, nfx-1, cel-1,
tbc-14, T14G11.1, pig-1, F53A3.7, F13C5.2, mep-1, rbm-7, egl-4, K12H4.6, cgh-1, Y73B6BL.29, prx-1, ddx-17, aip-1, mgrn-1, unc-37, Y48G10A.2, adm-2, C53C11.4, mdf-2, gmeb-1, gei-4, nduv-3, hrpu-1, mig-38,
F40F11.3, rpl-9, lpd-7, hmg-11, clec-140, T27A3.8, T05A7.6, pqn-39, npr-23, F46H5.2, lin-28, T10B10.4, snrp-40.1, F08G12.3, R05D7.2, C32D5.11, F54H12.10, R12E2.13, F26F2.7, kin-19, unc-58, rpl-4, fkh-7, Y53F4B.9, Y53F4B.11,
B0041.8, T24B8.3, rps-27A, myrf-2, sdc-2, mrps-21, jmjd-1.2, K02A6.3, F29B9.11, aak-2, W02H5.2, W02H5.19, W02H5.11, cct-7, T10B5.4, intk-1, rcat-1, C49A9.10, tag-353, cup-2, ftt-2, eat-6, rde-2, pfd-6, tag-30,
mlcd-1, let-92, ech-2, apa-2, Y53C12A.6, mrpl-12, lsy-2, Y39A1A.22, Y39A1A.21, Y39A1A.20, rpsa-1, rbg-3, miz-1, haf-9, B0393.8, lmp-1, cct-6, alh-9, rab-14, nipi-3, spin-4, rsp-3, nasp-2, ahcy-1, C50B6.3,
wee-1.3, Y53C12A.11, smg-8, rpl-7, rab-11.1, orc-5, ltd-1, cyb-1, vps-4, sop-2, mob-2, C06B3.7, C06B3.6, vang-1, try-3, reps-1, gtf-2F2, best-9, Y39B6A.37, vbh-1, mrpl-17, Y54E10A.6, mcm-3AP, ubc-6, mdl-1,
chst-1, aka-1, C41C4.9, paa-1, F48E8.8, F54D10.5, srr-10, clic-1, hrpr-1, cox-6A, col-63, K02C4.2, mrpl-40, attf-3, F54C4.4, dhhc-4, ZK757.1, rga-8, hst-6, fahd-1, ZK688.5, W05H12.4, C01A2.1, cnnm-2, R04E5.9,
nucb-1, mab-20, H35B03.2, tos-1, npp-20, lnkn-1, famh-136, xbp-1, Y92H12BM.1, Y46E12BL.2, F54F2.6, W04C9.4, his-9, his-26, his-25, his-14, his-13, his-10, mfsd-13.1, imb-1, sma-9, glel-1, pifk-1A, ufd-3, C05C10.5,
spat-3, pghm-1, cnb-1, F55C10.5, hyl-2, bed-1, Y43F8C.3, fmo-2, cex-2, Y71G12B.13, emr-1, R04F11.5, R04F11.2, T07E3.4, sap-140, wdr-23, pde-4, brc-1, acs-19, Y45G12C.16, C13B7.6, epc-1, Y111B2A.12, ran-5, crh-2
